# regulation of endothelial cell apoptotic process

Organism: Canis lupus familiaris
Source: Gene Ontology annotations
Aspect: biological process
Evidence codes: IEA electronic annotation

Any process that modulates the frequency, rate or extent of endothelial cell apoptotic process.

Genes annotated directly (2):
- TEK (TEK receptor tyrosine kinase): involved in, IEA
- TNF (tumor necrosis factor): involved in, IEA

Further genes annotated to more specific terms (25):
ANGPT1 CD40LG ECSCR FASLG FGB FGG GAS6 GATA2 GATA3 IL13 ITGA4 KRIT1 MAPK7 NFE2L2 NGFR PDCD4 PDPK1 PLCG1 PRKCI RGCC SCG2 SERPINE1 TGFB1 THBS1 TNIP2

Identifier: GO:2000351
Synonyms: regulation of apoptosis of endothelial cells; regulation of endothelial cell programmed cell death by apoptosis; regulation of killing of endothelial cells; regulation of programmed cell death of endothelial cells by apoptosis; regulation of programmed cell death, endothelial cells
Parent terms: is a regulation of apoptotic process
Regulates: regulates endothelial cell apoptotic process
Child terms with annotated genes: negative regulation of endothelial cell apoptotic process (14); positive regulation of endothelial cell apoptotic process (11)
